Relations of Homo sapiens MTTP in MSigDB transcription factor motif sets, through Pathway Commons

MTTP has its expression controlled by CDC5L; CEBPA; ESRRA; FOXF2; GATA6; HNF1A; HNF4A; NR2F2; PITX2; PPARA; PTF1A; RFX1; STAT5A; STAT5B.